Organism: Nakaseomyces glabratus CBS 138
Source: Candida Genome Database phenotype annotations

Genes whose perturbation gives this phenotype (3):
- GAS1: null, haploid, classical genetics, floccose aggregates PMID:11495979
- ACE2 (DNA-binding transcription factor ACE2): null, haploid, classical genetics, mutant forms large clumps of cells PMID:15075283
- GAS2 (1,3-beta-glucanosyltransferase): null, haploid, classical genetics, floccose aggregates PMID:11495979

Phenotype: liquid culture appearance: abnormal
The appearance of a liquid culture of cells.
